# regulation of membrane potential

Organism: Mus musculus
Source: Gene Ontology annotations
Aspect: biological process
Further genes annotated only to more specific terms: 452
Evidence codes: IBA biological aspect of ancestor; IDA direct assay; IEA electronic annotation; IGI genetic interaction; IMP mutant phenotype; ISO sequence orthology; ISS sequence or structural similarity

Any process that modulates the establishment or extent of a membrane potential, the electric potential existing across any membrane arising from charges in the membrane itself and from the charges present in the media on either side of the membrane.

Genes annotated directly (68):
- Lipa (lipase A, lysosomal acid type): acts upstream of or within, IMP PMID:25807535
- Nedd4l (neural precursor cell expressed, developmentally down-regulated gene 4-like): involved in, ISO
- Grin1 (glutamate receptor, ionotropic, NMDA1 (zeta 1)): acts upstream of or within, IMP (occurs in hippocampus CA3) PMID:12040087; IMP (occurs in hippocampus CA1) PMID:12657691; IMP (occurs in spinal cord dorsal horn) PMID:12832526; IMP PMID:15576450; 4 more | involved in, IBA; ISO
- Piezo1 (piezo-type mechanosensitive ion channel component 1): acts upstream of or within, IMP PMID:20813920 | involved in, IBA
- Ntsr2 (neurotensin receptor 2): acts upstream of or within, IDA PMID:8795617
- Slc39a8 (solute carrier family 39 (metal ion transporter), member 8): involved in, ISS; IEA; ISO
- Slc1a6 (solute carrier family 1 (high affinity aspartate/glutamate transporter), member 6): acts upstream of or within, IMP (occurs in cerebellum) PMID:14715943
- Asic2 (acid-sensing ion channel 2): acts upstream of or within, IMP (occurs in dorsal root ganglion) PMID:19590043
- Cacng2 (calcium channel, voltage-dependent, gamma subunit 2): acts upstream of or within, IMP (occurs in thalamus) PMID:12151514
- Dpp6 (dipeptidylpeptidase 6): acts upstream of or within, IMP PMID:20573902; IMP (occurs in CNS neuron (sensu Vertebrata); occurs in hippocampus CA1) PMID:21943606
- Chrnd (cholinergic receptor, nicotinic, delta polypeptide): acts upstream of or within, IGI with Chrna1 PMID:2383398; IGI with Chrnb1 PMID:2383398; IGI with Chrne PMID:2383398; IGI with Chrng PMID:2383398; 2 more
- Kcnh2 (potassium voltage-gated channel, subfamily H (eag-related), member 2): acts upstream of or within, IDA PMID:9351446; IDA PMID:9351462 | involved in, ISO
- Popdc3 (popeye domain containing 3): acts upstream of or within, IGI with Kcnk2 PMID:22354168 | involved in, IBA
- Dlg1 (discs large MAGUK scaffold protein 1): acts upstream of or within, IGI with Cav3 PMID:15277200; IGI with Kcna5 PMID:15277200 | involved in, IEA; ISO
- Chrng (cholinergic receptor, nicotinic, gamma polypeptide): acts upstream of or within, IGI with Chrna1 PMID:2383398; IGI with Chrnb1 PMID:2383398; IGI with Chrnd PMID:2383398; IGI with Chrnb1 PMID:8798466; 1 more
- Gpr39 (G protein-coupled receptor 39): acts upstream of or within, IGI with Ano1 (occurs in small intestine) PMID:23133519; IMP (occurs in small intestine) PMID:23133519
- Grik1 (glutamate receptor, ionotropic, kainate 1): acts upstream of or within, IMP (occurs in dorsal root ganglion) PMID:10516295; IMP (occurs in dorsal root ganglion) PMID:12223554; IMP (occurs in hippocampus CA3) PMID:15509753; IMP (occurs in hippocampus CA3) PMID:15513934; 1 more | involved in, IEA
- Grik2 (glutamate receptor, ionotropic, kainate 2 (beta 2)): acts upstream of or within, IMP (occurs in corpus striatum) PMID:10704492; IDA PMID:12151522; IMP (occurs in spinal cord dorsal horn) PMID:12223554; IDA PMID:1310861; 5 more
- Cacnb4 (calcium channel, voltage-dependent, beta 4 subunit): acts upstream of or within, IMP (occurs in thalamus) PMID:12151514
- Kcna5 (potassium voltage-gated channel, shaker-related subfamily, member 5): acts upstream of or within, IGI with Dlg1 PMID:15277200; IGI with Cav3 PMID:15277200 | involved in, ISO; IEA
- Chrna4 (cholinergic receptor, nicotinic, alpha polypeptide 4): acts upstream of or within, IGI with Chrnb2 PMID:15569257
- Cacna1g (calcium channel, voltage-dependent, T type, alpha 1G subunit): involved in, ISO
- Cacna1h (calcium channel, voltage-dependent, T type, alpha 1H subunit): involved in, ISO
- Hcn2 (hyperpolarization-activated, cyclic nucleotide-gated K+ 2): acts upstream of or within, IDA PMID:15564593; IGI with Pex5l PMID:15564593 | involved in, IEA; ISO
- Slc26a5 (solute carrier family 26, member 5): acts upstream of or within, IDA PMID:12584604
- Kcnq2 (potassium voltage-gated channel, subfamily Q, member 2): acts upstream of or within, IMP PMID:15608631
- Abcc9 (ATP-binding cassette, sub-family C member 9): acts upstream of or within, IMP PMID:20935152
- Grik5 (glutamate receptor, ionotropic, kainate 5 (gamma 2)): acts upstream of or within, IGI with Grik2 PMID:1310861
- Rims2 (regulating synaptic membrane exocytosis 2): acts upstream of or within, IDA PMID:20452978
- Popdc2 (popeye domain containing 2): acts upstream of or within, IGI with Kcnk2 PMID:22354168 | involved in, IBA
- Scn11a (sodium channel, voltage-gated, type XI, alpha): involved in, IMP PMID:30557356
- Cacna1a (calcium channel, voltage-dependent, P/Q type, alpha 1A subunit): acts upstream of or within, IMP (occurs in cerebral cortex) PMID:10670432; IMP (occurs in thalamus) PMID:12151514; IMP (occurs in cerebellar cortex) PMID:12401561; IMP (occurs in hippocampus CA1) PMID:1355109; 3 more
- Kcnk2 (potassium channel, subfamily K, member 2): acts upstream of or within, IGI with Popdc1 PMID:22354168; IGI with Popdc2 PMID:22354168; IGI with Popdc3 PMID:22354168
- Kcna1 (potassium voltage-gated channel, shaker-related subfamily, member 1): involved in, ISS; IEA; ISO
- Rims4 (regulating synaptic membrane exocytosis 4): acts upstream of or within, IDA PMID:20452978
- Chrna1 (cholinergic receptor nicotinic alpha 1 subunit): acts upstream of or within, IGI with Chrnb1 PMID:2383398; IGI with Chrnd PMID:2383398; IGI with Chrne PMID:2383398; IGI with Chrng PMID:2383398; 1 more | involved in, IEA; ISO
- Slc4a4 (solute carrier family 4 (anion exchanger), member 4): acts upstream of, IMP (occurs in astrocyte of the cerebral cortex; occurs in hippocampal formation) PMID:21976511; ISO
- Dmd (dystrophin, muscular dystrophy): acts upstream of or within, IMP (occurs in skeletal muscle fiber) PMID:11882673
- Kcnq1 (potassium voltage-gated channel, subfamily Q, member 1): involved in, ISO; IEA
- Glrb (glycine receptor, beta subunit): acts upstream of or within, IMP (occurs in hypoglossal nucleus) PMID:16672662
- Glra1 (glycine receptor, alpha 1 subunit): acts upstream of or within, IMP (occurs in hypoglossal nucleus) PMID:16672662; IDA PMID:8062927; ISO
- Xirp1 (xin actin-binding repeat containing 1): acts upstream of or within, IMP (occurs in cardiac muscle tissue) PMID:17766470
- Ano1 (anoctamin 1, calcium activated chloride channel): acts upstream of or within, IGI with Gpr39 (occurs in small intestine) PMID:23133519; IMP (occurs in small intestine) PMID:23133519
- Grin2c (glutamate receptor, ionotropic, NMDA2C (epsilon 3)): acts upstream of or within, IMP (occurs in cerebellum granule cell layer) PMID:8756432 | involved in, IEA
- Gba1 (glucosylceramidase beta 1): acts upstream of or within, IMP PMID:23707074 | involved in, IEA
- Kcnj13 (potassium inwardly-rectifying channel, subfamily J, member 13): involved in, ISS; IEA; ISO
- Chrna3 (cholinergic receptor, nicotinic, alpha polypeptide 3): acts upstream of or within, IMP (occurs in parasympathetic nerve) PMID:10318955; IMP (occurs in superior cervical ganglion) PMID:10318955
- Kcnma1 (potassium large conductance calcium-activated channel, subfamily M, alpha member 1): acts upstream of or within, IMP (occurs in cerebellum) PMID:15194823; IMP (occurs in organ of Corti) PMID:16763026; IDA PMID:7687074 | involved in, IBA; ISO
- Tafa4 (TAFA chemokine like family member 4): acts upstream of or within, IMP PMID:24139797
- Rims1 (regulating synaptic membrane exocytosis 1): acts upstream of or within, IDA PMID:20452978
- Scn1a (sodium channel, voltage-gated, type I, alpha): acts upstream of or within, IMP (occurs in cerebellum Purkinje cell layer) PMID:17928448
- Popdc1 (popeye domain cAMP effector 1): acts upstream of or within, IGI with Kcnk2 PMID:22354168 | involved in, IBA
- Asic1 (acid-sensing ion channel 1): acts upstream of or within, IMP PMID:19376200
- Chrne (cholinergic receptor, nicotinic, epsilon polypeptide): acts upstream of or within, IGI with Chrna1 PMID:2383398; IGI with Chrnb1 PMID:2383398; IGI with Chrnd PMID:2383398 | involved in, IEA
- Abcc1 (ATP-binding cassette, sub-family C member 1): acts upstream of or within, IMP PMID:16123331
- Kcnj10 (potassium inwardly-rectifying channel, subfamily J, member 10): acts upstream of or within, IMP (occurs in hippocampus) PMID:19515915; IMP (occurs in dorsal root ganglion) PMID:20074622
- Chrnb1 (cholinergic receptor nicotinic beta 1 subunit): acts upstream of or within, IGI with Chrna1 PMID:2383398; IGI with Chrnd PMID:2383398; IGI with Chrne PMID:2383398; IGI with Chrng PMID:2383398; 2 more
- Chrnb2 (cholinergic receptor nicotinic beta 2 subunit): acts upstream of or within, IGI with Chrnb4 (occurs in superior cervical ganglion) PMID:10531434; IGI with Chrna4 PMID:15569257; IGI with Chrna4 PMID:15741168; IMP (occurs in substantia nigra pars compacta) PMID:9428762; 1 more
- Piezo2 (piezo-type mechanosensitive ion channel component 2): acts upstream of or within, IDA PMID:20813920 | involved in, IBA
- Chrna7 (cholinergic receptor, nicotinic, alpha polypeptide 7): acts upstream of or within, IMP (occurs in hippocampus) PMID:10800961; IMP (occurs in hippocampus) PMID:9364063; ISO | involved in, IBA
- Atp1a4 (ATPase, Na+/K+ transporting, alpha 4 polypeptide): acts upstream of or within, IMP PMID:21187400
- Dld (dihydrolipoamide dehydrogenase): acts upstream of or within, IMP PMID:15009635
- Rims3 (regulating synaptic membrane exocytosis 3): acts upstream of or within, IDA PMID:20452978
- Grin2a (glutamate receptor, ionotropic, NMDA2A (epsilon 1)): acts upstream of or within, IMP PMID:7816096; IMP PMID:9712642 | involved in, ISO
- Chrnb4 (cholinergic receptor, nicotinic, beta polypeptide 4): acts upstream of or within, IGI with Chrnb2 (occurs in superior cervical ganglion) PMID:10531434
- Cav3 (caveolin 3): acts upstream of or within, IGI with Dlg1 PMID:15277200; IGI with Kcna5 PMID:15277200 | involved in, IBA; IEA; ISO
- Pex5l (peroxisomal biogenesis factor 5-like): acts upstream of or within, IDA (occurs in hippocampus) PMID:15564593; IGI with Hcn2 PMID:15564593
- Trpm4 (transient receptor potential cation channel, subfamily M, member 4): acts upstream of or within, ISO PMID:12799367

Genes annotated directly: involved in, IEA (8):
Kcnk16 Nlgn2 Nlgn3 Cacna1c Grm1 Nalcn Scn10a Nlgn1

Genes annotated directly: involved in, IEA; ISO (11):
Hcn4, Lrrk2, Kcnj11, Actn2, Hcn1, Nedd4, Kif5b, Abcb5, Wwp2, Kcne1, Hcn3

Genes annotated directly: acts upstream of or within, ISO (5):
- Cacna1i (calcium channel, voltage-dependent, alpha 1I subunit)
- Cnih2 (cornichon family AMPA receptor auxiliary protein 2)
- Cnih3 (cornichon family AMPA receptor auxiliary protein 3)
- Grik3 (glutamate receptor, ionotropic, kainate 3)
- Slc4a8 (solute carrier family 4 (anion exchanger), member 8)

Genes annotated directly: involved in, IBA (6):
Kcnh1 Kcnh3 Kcnh4 Kcnh5 Kcnh7 Kcnh8

Identifier: GO:0042391
Parent terms: is a regulation of biological quality
Child terms with annotated genes: action potential (140); regulation of membrane depolarization (60); stabilization of membrane potential (3); negative regulation of membrane potential (18); positive regulation of membrane potential (26); regulation of mitochondrial membrane potential (96); membrane depolarization (73); regulation of resting membrane potential (12); regulation of postsynaptic membrane potential (117); membrane hyperpolarization (13); regulation of membrane repolarization (36); membrane repolarization (25); regulation of cardiac muscle cell membrane potential (9); modulation of excitatory postsynaptic potential (76); modulation of inhibitory postsynaptic potential (17); regulation of action potential (84); regulation of presynaptic membrane potential (43); regulation of membrane hyperpolarization (8)
